granulocyte macrophage colony-stimulating factor receptor complex
Homo sapiens, Harmonizome dataset COMPARTMENTS Text-mining Protein Localization Evidence Scores

The heterodimeric receptor for granulocyte macrophage colony-stimulating factor. (Gene Ontology, GO_0030526)

Set type: cellular component
Association: protein-cellular component associations from automated text-mining of biomedical literature
Measurement: association by text-mining

Genes (8):
CSF2 CSF2RA IL3 CSF2RB RPSA IL5 BANF1 KITLG
